# regulation of calcium ion import across plasma membrane

Organism: Canis lupus familiaris
Source: Gene Ontology annotations
Aspect: biological process
Evidence codes: IEA electronic annotation

Any process that modulates the frequency, rate or extent of calcium ion import across plasma membrane.

Genes annotated directly (1):
- PRNP (prion protein): involved in, IEA

Further genes annotated to more specific terms (1):
- GRM6 (glutamate metabotropic receptor 6)

Identifier: GO:1905664
Parent terms: is a regulation of calcium ion import; is a regulation of calcium ion transmembrane transport
Regulates: regulates calcium ion import across plasma membrane
Child terms with annotated genes: positive regulation of calcium ion import across plasma membrane (1)
